Set: Decreased Locomotor Activity (MP:0001402)
Species: Mus musculus
Database: Enrichr library KOMP2 Mouse Phenotypes 2022
Set type: genes associated with a phenotype
Resource: https://www.mousephenotype.org/

Genes (345):
Plcb4, Epc2, Enho, Nedd4, Cenpx, Fbxo38, Prickle4, Mmd, Ppp2r5e, P3h2, Mag, Tubg1, Leprotl1, Cherp, Aldh3a2, Npepps, Dennd6b, Lep, Trim39, Coa5, Slc46a1, Atpaf2, Syce1, Tmem79, Fgf10,
Lrch2, Ndfip2, Sec11c, Efna5, Ndufv3, Wwp1, Usp26, Cx3cl1, Med25, Unc5c, Vezt, Mettl23, Serac1, Bex2, Cyb5d2, Mgll, Mrpl41, Pcdh20, Fam135a, Vldlr, Fndc3a, Tmco6, Fubp1, Krtap17-1, Fam193a,
Gal3st1, Pcsk1, Pitx3, Sdhb, U2surp, Pdlim4, Tox2, Maged1, Apex2, Gatad2b, Abcb4, Kif20a, Lrrc4b, Tent5a, Tg, Amfr, Tiprl, Neurod2, Gdf10, Fbxo2, Usp15, Erf, Mamdc2, Arhgap24, Galnt13,
Bscl2, Cdyl2, Pcp4l1, Atp6v0b, Lamtor4, Dnase1l2, Prss35, Trip13, Cbr3, Prdm12, Kcnd3, Cnp, Zbtb12, Wee2, Insig1, Ap3s2, Asb7, Ier3ip1, Trappc2l, Gad2, Slc25a38, Zmym2, Tsg101, Ino80, Rbpjl,
Atg2b, Cox19, Rnase10, Zfyve19, Pank3, Prdm8, Cyp27b1, Penk, Tpgs2, Rsad2, Txndc11, Nrros, Bicc1, Trappc4, Marchf6, Caskin1, Ap5m1, Frmd6, Gbx1, Ift81, Tram1, Pus1, Dbnl, Usp31, Sox14,
Rabgap1, Cyld, Pank1, Ube2a, Lhx6, Ikzf4, Sorcs2, Dguok, Dhx40, Mogat2, Napb, Irx1, Mmaa, Atp13a3, Kash5, Adprm, Pja1, Nsun5, Sez6l, Actr3b, Thoc6, Ino80d, Atf3, Rergl, Hipk3,
Cnot7, Nrxn2, Dhx30, Coq8b, Pipox, Srp72, Spata24, Champ1, Ccdc141, Clptm1l, Dlgap2, Fancd2, Rnf148, Wsb2, B3galt1, Smdt1, Sppl3, Ap4e1, Abi2, Cacna2d1, Pepd, Brd3, Mpz, Afap1l2, Snx6,
Kiss1r, Lats1, Kpna2, Rhoq, Ehmt1, Cysltr1, Tiam1, Sbspon, Sun1, Gigyf2, Cpe, Klhdc2, Ctsa, Cdh11, Trarg1, Prg4, Cyp17a1, Lipm, Kdm1a, Cox7a2l, Dync1h1, Crx, Pik3c2a, Zyg11b, Tnfrsf1b,
Ndufs1, Mapk15, Hsd17b1, Il1rl2, Bmp6, Ier5l, Kcnf1, Ppp1cc, Tmprss6, Cpap, Xkr4, Ankle1, Dpf3, Kcne1, Cfi, Zbtb5, Syt7, Ncf1, Lemd3, Ryk, Lrrc17, Neto2, Dtx1, Atp6v1d, Hcrt,
Vgll4, Arhgef12, Mysm1, Cops4, Cep170b, Il9r, Abcb11, Bpifa2, Dyrk1b, Krtcap2, Smarce1, Acvr1c, Lsm2, Klk15, Vegfb, Hhatl, Kcnt1, Rxfp2, Dnajc7, Nptn, Il2ra, Piezo1, Isca1, Fads1, Nr1h4,
Ngfr, Polr2b, Cyp19a1, Spred1, Efr3b, Aspa, Vps37d, Hip1, Arl4d, Arid1b, Lnpep, Epdr1, Usp29, Msantd2, Ldb3, Faxc, Ccnb1ip1, Rfx7, Cib3, Mbd5, Nisch, Mfng, Rnf10, Bahd1, Lepr,
Arfgef1, Elmod1, Hnrnpd, Uchl5, Nodal, Phf14, Cbarp, Wdr11, Cox8a, Mindy1, Slc4a10, Serpinb10, Aqp1, Ube3a, Cenpv, Fzd1, Nxn, Ift122, Rnf5, Atp2b3, Rnf25, Ccnj, Mrs2, Hcn1, Itgb5,
Foxo3, Trh, Ube3c, Phldb1, Pde6b, Wrnip1, Rnf115, Dazap1, Fuca1, Adk, Sertad3, Itch, Gatm, Gstt1, Mipol1, Ist1, Lyst, Pygm, Copb2, Gabra2, Cisd2, Sack1h, Iqsec3, Slit1, Vsig4,
Stt3b, Abhd3, Ube2d3, Katnip, Vps13c, Dlg4, Lsm1, Nab2, Popdc1, Mettl5, Lrrtm1, Kcnt2, Fbxo25, Clcnkb, Pdpr, Trim46, Gpr101, Gnl1, Tle4, Stard10
